Gene list: mmu-miR-3079-3p
Species: Mus musculus
Database: Enrichr library miRTarBase 2017
Set type: experimentally supported targets of a microRNA
Resource: http://mirtarbase.mbc.nctu.edu.tw/

Genes (9):
- Slc35e1 (solute carrier family 35, member E1)
- Clns1a (chloride channel, nucleotide-sensitive, 1A)
- Ptp4a3 (protein tyrosine phosphatase 4a3)
- Utp23 (UTP23 small subunit processome component)
- ZNF546
- Armc2 (armadillo repeat containing 2)
- Pkia (protein kinase inhibitor, alpha)
- Tyw1 (tRNA-yW synthesizing protein 1 homolog (S. cerevisiae))
- Ppp1r26 (protein phosphatase 1, regulatory subunit 26)
